enophthalmos
Homo sapiens, Rat Genome Database disease ontology annotations

Recession of the eyeball into the orbit.

Identifier: DOID:11175
Parent terms: is a orbital disease
Evidence codes: IAGP association of genotype and phenotype

Genes annotated directly (2):
- CHRNB2 (cholinergic receptor nicotinic beta 2 subunit): IAGP from ClinVar PMID:25741868
- SBDS (SBDS ribosome maturation factor): IAGP from ClinVar PMID:12496757
